Organism: Danio rerio
Source: FishEnrichr library GO Biological Process 2018
Set type: genes annotated to a Gene Ontology biological process

Genes (53):
gabpa, ankrd52b, tfdp1a, klf6a, si:ch211-153j24, grhl3, msgn1, med13a, klf6b, rreb1a, rfxank, si:ch211-241b2, grhl1, zgc:113424, wnt4, med13b, setd3, sall1a, hif1al2, klf5a, znf423, nfyc, mlx, sall3a, klf5b,
tp53inp1, znf281b, rreb1b, cdx4, tfdp2, sall1b, jmjd1cb, si:ch73-299h12, hivep3a, nr1i2, jarid2b, LOC101884037, mxtx1, gtf2e1, vezf1a, tfdp1b, ghrh, nr1h3, foxq2, cited2, bmal1a, tp53inp2a, klf5l, jmjd1ca, nr1h4,
mlf1, sall3b, znf541

Gene list: si:ch211-207i20
